# tyrosine transport

Organism: Mus musculus
Source: Gene Ontology annotations
Aspect: biological process
Evidence codes: IEA electronic annotation; ISO sequence orthology; ISS sequence or structural similarity

The directed movement of tyrosine, 2-amino-3-(4-hydroxyphenyl)propanoic acid, into, out of or within a cell, or between cells, by means of some agent such as a transporter or pore.

Genes annotated directly (4):
- Slc16a10 (solute carrier family 16 (monocarboxylic acid transporters), member 10): involved in, IEA
- Slc3a2 (solute carrier family 3 (activators of dibasic and neutral amino acid transport), member 2): involved in, IEA; ISO
- Slc7a5 (solute carrier family 7 (cationic amino acid transporter, y+ system), member 5): involved in, IEA; ISO
- Slco3a1 (solute carrier organic anion transporter family, member 3a1): involved in, ISS; IEA; ISO

Identifier: GO:0015828
Parent terms: is a aromatic amino acid transport; is a L-amino acid transport
